Gene set: meiotic cytokinesis (GO:0033206)
Species: Drosophila melanogaster
Database: FlyEnrichr library GO Biological Process GeneRIF
Set type: genes linked to the term through PubMed papers that mention both

Genes (15):
- mei-S332 (meiotic from via Salaria 332)
- Tudor-SN (Tudor staphylococcal nuclease)
- aust (australin)
- sau (sauron)
- Rab1 (Rab1)
- Mer (Merlin)
- sub (subito)
- Rab11 (Rab11)
- aurB (aurora B)
- hyd (hyperplastic discs)
- asun (asunder)
- Incenp (Inner centromere protein)
- Cog7 (Component of oligomeric golgi complex 7)
- mtsh (mitoshell)
- cindr (CIN85 and CD2AP related)
